OSBPL2 (Homo sapiens): relations recorded in MSigDB transcription factor motif sets

OSBPL2 has its expression controlled by FOXA1; FOXO4; LEF1; RFX1; TCF3; ZIC2; ZIC3.